POLE
Homo sapiens, Harmonizome dataset Pathway Commons Protein-Protein Interactions

polymerase (DNA directed), epsilon, catalytic subunit. This gene encodes the catalytic subunit of DNA polymerase epsilon. The enzyme is involved in DNA repair and chromosomal DNA replication. Mutations in this gene have been associated with colorectal cancer 12 and facial dysmorphism, immunodeficiency, livedo, and short stature. [provided by RefSeq, Sep 2013] (NCBI Entrez Gene Database, 5426)

Link: http://www.ncbi.nlm.nih.gov/gene/5426
Set type: interacting protein
Association: protein-protein associations from low-throughput or high-throughput protein-protein interaction data
Measurement: association by data aggregation

Genes (752):
RCOR1, ENAH, GANAB, TUBA4A, FYTTD1, HNRNPH1, WDR5, UBL4A, NDUFA5, CDC45, CCT6A, NFAT5, AURKA, MYO9A, THRAP3, ARL1, ATP1A1, XPOT, EEF1G, YTHDC2, HIGD1A, TUFM, ORC2, AP1B1, CAND1,
CPSF2, HADHB, NOLC1, VPS33B, POLR1C, DDX52, GCDH, EIF3E, EIF3G, IQGAP2, SKP1, MRPS34, DIMT1, XPO5, MYO5C, ASS1, PARVB, GEMIN4, PABPN1, HTATSF1, THOC2, DNM2, BRD8, PLRG1, HSPH1,
ATP5MF, SQSTM1, POLR2A, SFPQ, SYNCRIP, PSMC6, DPM1, MCL1, EXOC5, FASN, SPTBN1, ARF5, SSBP1, DOK1, PSMC2, ARAP1, CHTF18, SMARCB1, HNRNPF, ABCF3, PLK1, RING1, MSH2, TRRAP, BCLAF1,
ORC4, COPG1, EIF4G2, TSG101, SNUPN, ZNF121, PFKP, KPNA1, RACGAP1, RPS3, NR2F2, RPL4, FLAD1, ALDH1B1, SNRNP200, RBM10, RIOK1, DNAJC13, WIZ, IRAK1, GINS4, PCBP2, RPL7A, NUP37, XRCC6,
EHD1, DDX42, NDUFA8, PSME4, TRPS1, GTF3C3, EBNA1BP2, SRP72, DOCK2, SMC4, RPS25, CSE1L, FANCI, RPA2, EIF2S3, MCM8, DIDO1, NR2C2, RPL23A, FBXW7, MYO9B, PWP1, FBL, GATAD2A, YWHAE,
COPS5, GSDME, SRSF2, RFC5, SART1, CPSF7, AFG2A, SEPTIN7, VRK1, HNRNPA2B1, NSF, EXOSC6, HERC2, TUBB4B, HDLBP, PRIM1, PICALM, PAXIP1, NDUFS2, SMARCE1, KIF21A, FUS, NUP153, PHGDH, DDX19A,
TUBB, CDC7, MLH1, MAP2K7, GTF3C2, UBR4, XRCC5, RPL12, ABCF1, BABAM1, PCNA, IGF2BP2, EXOC7, PDLIM7, HNRNPD, CDC73, ARCN1, U2AF1, SF3A1, OAT, SMARCC1, EPS8L2, RTCB, LRRC40, MAP2K3,
RPP30, EIF4ENIF1, EXOSC10, EIF3M, COPS3, GTF3C1, C1QBP, PAK4, SIRT7, RBBP5, U2SURP, YBX3, DDX19B, RBM45, FEN1, GTF3C4, ROCK2, PPP1CA, NCOR2, GTF2I, SHROOM3, DBF4, PTGES2, IPO9, ILK,
RANBP2, ACIN1, PAK1, AKAP8, ARHGEF1, NUF2, PSMD12, CTNNA1, CAPZA1, DMAP1, DCTN1, EIF3I, NCAPG, ACTR1A, SLC25A13, COPB1, TTC27, AURKB, NUP155, SEC31B, PSMB4, BLM, LUC7L2, SMARCAD1, MAGED2,
PSMD4, DPF2, DSP, SF3A3, PSMC5, MCM5, GNA14, RPL8, GCN1, UBE3C, CDKN2AIP, SF3B2, MATR3, ETV6, RPL31, MCM2, PCF11, BRIX1, PBRM1, POLR2E, FLCN, VBP1, IPO7, APBB1IP, TTK,
CHD7, MYO15B, BZW1, MRE11, KDM1A, HSP90B1, ZNF326, CCT8, EIF3B, SMC2, UPF2, AKAP9, SRSF5, XPO1, SMCHD1, VIM, RBM15, EFTUD2, POLE3, TUBB1, AP3B1, INTS12, XRN2, LRRC47, SRP54,
SUGT1, CTTN, SEPTIN9, NBN, MCM10, NCOR1, RPN1, NDUFS1, FERMT1, PSMB5, RAD18, CPNE3, ELP1, HASPIN, TUBB3, OLA1, TRMT1L, SRSF7, RPS14, EIF3D, NACC1, PRKAG1, EIF3L, DOCK1, PSMB3,
CAPG, CDC27, DNAJA3, PSMA1, EIF5B, SNRPB2, HELLS, NSUN5, XRN1, DDX3X, HSPB1, DHX8, POLA1, KPNA2, RPLP0, MAP2K2, GSPT1, ANKZF1, HNRNPK, ILF2, EIF3H, GTPBP4, IQGAP3, SMN2, BCR,
TAOK1, PRPF8, NIPBL, ARID1A, HSP90AB1, TUBA3E, CDK9, CPSF4, SQOR, HSP90AA1, BTAF1, SRP19, PABPC1, CSTF3, DIAPH1, EEFSEC, BCAS2, COPS6, ARHGEF12, CIAO1, ZNRD2, CDC23, HUWE1, PRPF40A, SMARCC2,
PARP4, WRNIP1, TARDBP, CCT2, ATR, RPL22, METTL13, TRIM28, HSPA12A, TUBGCP3, LMNA, TOPBP1, DDX21, CLP1, BUB1, ILF3, TOX4, SRSF1, MORF4L1, PELO, GATAD2B, PCBP1, WDR18, PSMC4, PSMA7,
KIF11, ELAVL1, RFC3, SUMO1, HBS1L, TAF9, ZNF281, SF3B4, RNGTT, TBL1XR1, SMC1A, ORC6, TRIP12, H2BC13, CCT4, SSR4, RBM14, PRPF19, ALDH18A1, NDC80, THOC1, KDM4A, ABCB7, MBD3, FNIP1,
RUVBL2, AHCY, GOLGA1, LIMS1, IPO4, MCM3, CKAP5, PRKDC, DNAJB6, NCAPD2, MDM2, SUPV3L1, SRP68, KIFBP, INTS13, SHOC2, IDH3A, UBA5, RPS6KB2, ORC3, KPNB1, SMARCA5, DDX1, DYNC1H1, WDR77,
MAX, CIAO2B, PIK3R4, DDX5, ORC1, YWHAQ, ARHGEF2, COPA, TRUB1, NUCLEOLIN, RFC4, DOHH, CPSF1, TAF12, MMS19, EIF2S1, ATM, RAD50, RAD21, MDN1, CDC5L, CCT7, HIRA, NCAPH, TP53,
HIP1R, SMG6, EML3, SLC25A11, PSMD13, TIAL1, CHD3, NFU1, NR2F6, SNW1, UNC45A, PSMA4, SRSF3, CCNB1, DUT, EPPK1, PELP1, XPO6, KPNA4, UCHL5, IPO5, OXSR1, RPA4, HNRNPA0, LRRK2,
CHD8, OSBPL6, ATRX, SUCLG1, ETFA, TUBGCP2, CHD1L, STAG1, CCN1, PTBP1, RIF1, ARRB2, TMPO, CHD4, MORF4L2, IPO13, SEC23B, EEF1A1, PURA, SEH1L, BUB1B, ZNF638, EP400, RUVBL1, CPSF3,
IRS4, TOP1, NIBAN2, CDK12, PLOD3, FHOD1, LONP1, RBM17, MAPKAP1, MLKL, KIF4A, UBE2N, RBBP7, UBE2Q1, MVP, SND1, RPS19, RPL13, DDX39A, EIF3A, KHDRBS1, NOP56, CCT3, PPP6C, EXOC4,
AFG2B, AKAP8L, DDX23, IDH3B, SPTLC1, CDC6, PKN2, SPTAN1, POLE4, HSPA8, LRPPRC, FBXW8, NEK9, SEC61A1, NDUFS3, SARS1, CEPT1, CSK, HNRNPR, HNRNPC, PKP3, ARFGEF2, NEDD8, KIF27, CHERP,
MED4, SYMPK, ATP5F1C, MYH9, DNM1L, DNAJA2, PARVA, NELFB, RAF1, OSBPL3, RBM39, HSPD1, BUB3, CDK3, CACYBP, EXOC2, NONO, HACL2, PSMC3, ETF1, ERCC3, YWHAB, PPT1, IDH3G, CHEK1,
YY1, EIF3C, EXOC1, RPL36, ALMS1, IQGAP1, HNRNPM, MYC, COPB2, AHNAK, EHD4, CNOT1, CUL1, HLTF, MSH6, DNAJA1, DDX20, ORC5, SNRNP70, MARS1, TRIP13, MCM7, TUBG1, DEPDC7, TOP2A,
COPG2, PPP2R1A, CIAO2A, SLC25A12, DDX39B, DCTN2, PUF60, ANLN, POLE2, NELFCD, TLN1, PNN, BCL7C, RPS6KA4, HNRNPA1, MSH3, SETX, RNF2, PSMD3, BAZ1A, DDX46, RPL3, PLEC, NUDC, UBR2,
RNH1, ANAPC1, FKBP4, ARF4, GAK, EIF2S2, EIF4A3, DDB1, RPL19, MTA2, ADNP, IFT122, RAE1, RBM4, MCM4, SMARCA2, HNRNPU, SRRM1, SF3B3, EIF3K, PFKM, PSMC1, SLC25A1, EXOC3, MCM6,
ACOT8, SLIT2, CARM1, POLD4, CCT5, DHX15, INTS1, HSPA5, SMC3, POLD1, MRPS22, RFC2, HDAC2, ACTL6A, U2AF2, DDX41, DYNC1LI2, ACTR2, INTS3, SNRNP40, G3BP2, TCP1, WAPL, MAD1L1, WHR1,
IGF2BP1, TWF1, RPA1, RALY, EIF4A1, UPF1, ATP2A2, FUBP1, PSMD1, NFIC, SF3B1, POLR2B, PRPF6, KTI12, SNRPD3, BZW2, DIAPH3, RPN2, ANXA7, SRRM2, IK, API5, DRG1, PUM2, AASS,
PDCD6IP, FIP1L1, KMT2D, SRSF6, RPA3, PSMD11, SMARCD1, POGZ, HNRNPAB, DHX9, MOGS, VASP, P4HA1, DDX17, RANGAP1, UBE2M, CCNT1, BICD2, PSMA2, RBMX, SRSF11, KIF2C, RPS18, LDLRAP1, RAD17,
PTPN14, USP39, HDAC1, USP48, SCYL2, TRAP1, LIMD1, CDK2, PSMA5, MYBBP1A, HNRNPA3, WDR33, FANCD2, CDK1, FOXC1, NUP133, CDC16, UBC, PSMD2, AQR, ACTB, PPP2R1B, PSMA3, LRWD1, GULP1,
PSMB1, EIF3F
